Relations of Homo sapiens KMT2D in curated interaction databases, through Pathway Commons

KMT2D interacts with AKT1 (BioGRID) [PMID 28336670]; ALG13 (BioGRID) [PMID 29395067]; AR (IntAct/DIP/BioGRID) [PMID 22722839, 28611094, 32814769, 33640491, 35785414]; ASF1A (BioGRID) [PMID 34079125]; ASH2L (IntAct/DIP/BioGRID/HPRD) [PMID 12482968, 16603732, 17178841, 17925232, 18495928, 22722839 and 11 more]; ASXL1 (DIP) [PMID 22722839]; BOD1L1 (BioGRID) [PMID 24981860]; BUB3 (BioGRID) [PMID 24981860]; CTNNB1 (BioGRID) [PMID 16510874, 16510875]; CUL3 (BioGRID) [PMID 35563538]; CXXC1 (BioGRID) [PMID 18082152, 24981860]; DPY30 (IntAct/BioGRID) [PMID 17178841, 24981860]; DYRK1A (BioGRID) [PMID 31024071]; E2F2 (BioGRID) [PMID 16951254]; E2F3 (BioGRID) [PMID 16951254]; E2F5 (BioGRID) [PMID 16951254]; E2F6 (BioGRID) [PMID 16951254]; EEF1B2 (BioGRID) [PMID 26344197]; ELF4 (IntAct/BioGRID) [PMID 35140242]; ELF5 (IntAct/BioGRID) [PMID 35140242]; EN1 (IntAct/BioGRID) [PMID 35140242]; ERG (IntAct/DIP/BioGRID) [PMID 22722839, 35140242]; ESR1 (IntAct/BioGRID/HPRD) [PMID 16603732, 21502505, 28336670]; ESR2 (BioGRID) [PMID 29509190]; ETS1 (IntAct/BioGRID) [PMID 35140242].
KMT2D interacts with ETV4 (IntAct/BioGRID) [PMID 35140242]; ETV5 (IntAct/BioGRID) [PMID 35140242]; EYA2 (IntAct/BioGRID) [PMID 27880917]; EZH2 (BioGRID) [PMID 27634302]; FBXW7 (BioGRID) [PMID 32350066, 36395886]; FEV (IntAct/BioGRID) [PMID 35140242]; FHIP1B (IntAct) [PMID 34882091]; FOS (IntAct/BioGRID) [PMID 35140242]; FOXA1 (DIP) [PMID 22722839]; FOXI1 (IntAct/BioGRID) [PMID 35140242]; FOXK2 (BioGRID) [PMID 25609649]; FOXL1 (IntAct/BioGRID) [PMID 35140242]; GATA1 (IntAct/BioGRID) [PMID 35140242]; GATA2 (IntAct/BioGRID) [PMID 35140242]; GATA3 (IntAct/BioGRID) [PMID 35140242]; GCM1 (IntAct/BioGRID) [PMID 35140242]; GOLGA2 (IntAct/BioGRID) [PMID 29568061, 34079125]; GRHL1 (IntAct) [PMID 35013237]; GRWD1 (BioGRID) [PMID 34933446]; H3C13 (BioGRID) [PMID 22266653]; H3C14 (BioGRID) [PMID 22266653]; H3C15 (BioGRID) [PMID 22266653]; H4C1 (BioGRID) [PMID 30604749, 30804502, 31127101]; H4C11 (BioGRID) [PMID 30604749, 30804502, 31127101]; H4C12 (BioGRID) [PMID 30604749, 30804502, 31127101].
KMT2D interacts with H4C13 (BioGRID) [PMID 30604749, 30804502, 31127101]; H4C14 (BioGRID) [PMID 30604749, 30804502, 31127101]; H4C15 (BioGRID) [PMID 30604749, 30804502, 31127101]; H4C16 (BioGRID) [PMID 30604749, 30804502, 31127101]; H4C2 (BioGRID) [PMID 30604749, 30804502, 31127101]; H4C3 (BioGRID) [PMID 30604749, 30804502, 31127101]; H4C4 (BioGRID) [PMID 30604749, 30804502, 31127101]; H4C5 (BioGRID) [PMID 30604749, 30804502, 31127101]; H4C6 (BioGRID) [PMID 30604749, 30804502, 31127101]; H4C8 (BioGRID) [PMID 30604749, 30804502, 31127101]; H4C9 (BioGRID) [PMID 30604749, 30804502, 31127101]; HCFC1 (BioGRID) [PMID 24981860]; HCFC2 (BioGRID) [PMID 24981860]; HDAC1 (BioGRID) [PMID 34709266]; HERC2 (BioGRID) [PMID 25476789]; HEXIM1 (HPRD) [PMID 16603732]; HNF1A (IntAct/BioGRID) [PMID 35140242]; HNF1B (IntAct/BioGRID) [PMID 35140242]; HNF4A (IntAct/BioGRID) [PMID 35140242]; HOXB2 (IntAct) [PMID 35016035]; IRF4 (IntAct/BioGRID) [PMID 35140242]; IRF8 (IntAct/BioGRID) [PMID 35140242]; KATNIP (IntAct) [PMID 26714646]; KDM1A (BioGRID) [PMID 34709266]; KDM4B (BioGRID) [PMID 21502505].
KMT2D interacts with KDM6A (IntAct/DIP/BioGRID) [PMID 17178841, 17761849, 22722839, 24491801, 24981860, 29785026 and 1 more]; KLF15 (IntAct/BioGRID) [PMID 35140242]; KLF16 (IntAct/BioGRID) [PMID 35140242]; KLF3 (IntAct/BioGRID) [PMID 35140242]; KLF4 (IntAct/BioGRID) [PMID 35140242]; KLF5 (IntAct/BioGRID) [PMID 35140242]; KLF8 (IntAct/BioGRID) [PMID 35140242]; KMT2A (DIP/BioGRID) [PMID 22722839, 24981860]; KMT2B (BioGRID) [PMID 24981860]; KMT2C (BioGRID/HPRD) [PMID 12482968, 24981860]; LHX1 (IntAct/BioGRID) [PMID 35140242]; LHX2 (IntAct/BioGRID) [PMID 35140242]; LHX3 (IntAct/BioGRID) [PMID 35140242]; LHX4 (IntAct/BioGRID) [PMID 35140242]; LHX8 (IntAct/BioGRID) [PMID 35140242]; MANF (IntAct/BioGRID) [PMID 30021884]; MATR3 (IntAct) [PMID 17178841]; MAX (BioGRID) [PMID 22939629]; MEF2D (BioGRID) [PMID 18026121]; MEN1 (BioGRID/HPRD) [PMID 14992727, 24981860]; MKI67 (IntAct/BioGRID) [PMID 26949251]; MYB (IntAct/BioGRID) [PMID 35140242]; MYOD1 (IntAct/BioGRID) [PMID 35140242]; NCOA6 (IntAct/BioGRID/HPRD) [PMID 12482968, 17178841, 24981860, 32350066]; NFIA (IntAct/BioGRID) [PMID 35140242].
KMT2D interacts with NFIB (IntAct/BioGRID) [PMID 35140242]; NFIC (IntAct/BioGRID) [PMID 35140242]; NFIX (IntAct/BioGRID) [PMID 35140242]; NHLH1 (IntAct/BioGRID) [PMID 35140242]; NR3C1 (BioGRID) [PMID 28611094, 31182584, 32139118]; NUP155 (BioGRID) [PMID 34079125]; NUP35 (BioGRID) [PMID 32344865]; NUP43 (BioGRID) [PMID 37689310]; PAGR1 (IntAct/BioGRID) [PMID 17178841, 17500065, 23508102, 24981860, 33961781]; PAX2 (IntAct/BioGRID) [PMID 35140242]; PAX6 (IntAct/BioGRID) [PMID 35140242]; PAX7 (IntAct/BioGRID) [PMID 35140242]; PAX8 (IntAct/BioGRID) [PMID 35140242]; PAX9 (IntAct/BioGRID) [PMID 35140242]; PAXIP1 (IntAct/BioGRID) [PMID 17178841, 17500065, 17925232, 24981860]; PHF21A (BioGRID) [PMID 34709266]; POLR2A (BioGRID) [PMID 16199523]; PPARG (IntAct/BioGRID) [PMID 35140242]; PPP1R21 (IntAct/BioGRID) [PMID 26496610]; PYGO2 (BioGRID) [PMID 20937768]; RBBP5 (IntAct/DIP/BioGRID/HPRD) [PMID 12482968, 15960974, 16603732, 17178841, 17500065, 17925232 and 11 more]; RBM45 (IntAct/BioGRID) [PMID 26496610]; RCOR1 (BioGRID) [PMID 34709266]; RELA (BioGRID) [PMID 31676369]; RIGI (BioGRID) [PMID 32513696].
KMT2D interacts with S100A2 (BioGRID) [PMID 33961781]; SENP3 (BioGRID) [PMID 24930734]; SEPTIN7 (IntAct/BioGRID) [PMID 30021884]; SETD1A (BioGRID) [PMID 24981860, 31076518]; SETD1B (BioGRID) [PMID 24981860]; SMAD1 (BIND/IntAct/BioGRID/HPRD) [PMID 15231748]; SMAD9 (BIND/IntAct/BioGRID/HPRD) [PMID 15231748]; SMG7 (BioGRID) [PMID 29395067]; SNW1 (IntAct) [PMID 20467437]; SOX10 (IntAct/BioGRID) [PMID 35140242]; SOX15 (IntAct/BioGRID) [PMID 35140242]; SOX17 (IntAct/BioGRID) [PMID 35140242]; SOX2 (IntAct/BioGRID) [PMID 28794006, 35140242]; SOX5 (IntAct/BioGRID) [PMID 35140242]; SOX7 (IntAct) [PMID 35016035]; SOX9 (IntAct/BioGRID) [PMID 35140242]; SP7 (IntAct/BioGRID) [PMID 35140242]; SRRM1 (BioGRID) [PMID 16159877]; STAT4 (IntAct/BioGRID) [PMID 35140242]; SUPT5H (BioGRID) [PMID 29395067]; SUZ12 (BioGRID) [PMID 27634302]; TBR1 (IntAct/BioGRID) [PMID 35140242]; TBXT (IntAct/BioGRID) [PMID 35140242]; TEAD1 (IntAct/BioGRID) [PMID 35140242]; TIPARP (BioGRID) [PMID 35439318].
KMT2D interacts with TLE3 (BioGRID) [PMID 37689310]; TLX1 (IntAct/BioGRID) [PMID 35140242]; TLX2 (IntAct/BioGRID) [PMID 35140242]; TLX3 (IntAct/BioGRID) [PMID 35140242]; TOP3B (BioGRID) [PMID 35748872]; TOPBP1 (IntAct) [PMID 17913746]; TRIM37 (BioGRID) [PMID 32908313]; TUBA4A (HPRD) [PMID 12482968]; TUBB (HPRD) [PMID 12482968]; UBAC2 (IntAct/BioGRID) [PMID 22119785]; USP7 (BioGRID) [PMID 36243803]; UTY (IntAct/BioGRID) [PMID 24981860]; VIRMA (BioGRID) [PMID 29507755]; WDR5 (IntAct/BioGRID) [PMID 15960974, 15960975, 16603732, 17178841, 17500065, 17925232 and 19 more]; WDR5B (IntAct) [PMID 16603732]; WDR82 (BioGRID) [PMID 20516061].
KMT2D is affected by zinc(2+) (IntAct) [PMID 14681455, 17500065, 22266653, 23508102, 25998713, 26886794 and 1 more].
KMT2D is in a complex with ASH2L (IntAct/CORUM) [PMID 12482968, 14681455, 15960974, 17500065, 17761849, 22266653 and 5 more]; DPY30 (IntAct/CORUM) [PMID 14681455, 17500065, 22266653, 23508102, 25998713, 26886794 and 1 more]; HCFC1 (CORUM) [PMID 23508102]; HCFC2 (CORUM) [PMID 23508102]; KAT8 (CORUM) [PMID 15960975]; KDM6A (IntAct/CORUM) [PMID 14681455, 17500065, 17761849, 22266653, 23508102, 25998713 and 2 more]; KMT2A (CORUM) [PMID 15960975]; KMT2C (CORUM) [PMID 12482968, 17761849]; MEN1 (CORUM) [PMID 23508102]; N4BP2 (CORUM) [PMID 17761849]; NCOA6 (IntAct/CORUM) [PMID 12482968, 14681455, 17500065, 17761849, 22266653, 23508102 and 3 more]; OGT (CORUM) [PMID 23508102]; PAGR1 (IntAct/CORUM) [PMID 14681455, 17500065, 22266653, 23508102, 25998713, 26886794 and 1 more]; PAXIP1 (IntAct/CORUM) [PMID 14681455, 17500065, 17761849, 22266653, 23508102, 24486544 and 3 more]; PITX2 (CORUM) [PMID 24486544]; PPP6R3 (CORUM) [PMID 17761849]; PROSER1 (CORUM) [PMID 17761849]; PSIP1 (CORUM) [PMID 23508102]; RBBP5 (IntAct/CORUM) [PMID 12482968, 14681455, 15960974, 15960975, 17500065, 17761849 and 6 more]; RNF2 (CORUM) [PMID 15960975]; SETD1A (CORUM) [PMID 15960975]; TAF1 (CORUM) [PMID 15960975]; TAF6 (CORUM) [PMID 15960975]; TAF9 (CORUM) [PMID 15960975]; TUBA4A (CORUM) [PMID 12482968].
KMT2D is in a complex with TUBB (CORUM) [PMID 12482968]; WDR5 (IntAct/CORUM) [PMID 14681455, 15960974, 15960975, 17500065, 17761849, 22266653 and 4 more]; ZNF281 (CORUM) [PMID 17761849].